# xylose isomerase activity

Organism: Arabidopsis thaliana
Source: Gene Ontology annotations
Aspect: molecular function
Evidence codes: IEA electronic annotation

Catalysis of the reaction: alpha-D-xylose = alpha-D-xylulofuranose.

Genes annotated directly (1):
- AT5G57655 (xylose isomerase family protein): enables, IEA

Identifier: GO:0009045
Parent terms: is a intramolecular oxidoreductase activity, interconverting aldoses and ketoses
